Organism: Homo sapiens
Source: Enrichr library Orphanet Augmented 2021
Set type: genes associated with a disease
Resource: http://www.orphadata.org/

Genes (101):
- AAMDC (adipogenesis associated Mth938 domain containing)
- ABHD1 (abhydrolase domain containing 1)
- ANAPC16 (anaphase promoting complex subunit 16)
- ANKRD39 (ankyrin repeat domain 39)
- AP4B1 (adaptor related protein complex 4 subunit beta 1)
- AP5S1 (adaptor related protein complex 5 subunit sigma 1)
- ASB8 (ankyrin repeat and SOCS box containing 8)
- ATP5MJ (ATP synthase membrane subunit j)
- ATPAF2 (ATP synthase mitochondrial F1 complex assembly factor 2)
- BUD23 (BUD23 rRNA methyltransferase and ribosome maturation factor)
- C15orf61 (chromosome 15 open reading frame 61)
- CINP (cyclin dependent kinase 2 interacting protein)
- CNBD2 (cyclic nucleotide binding domain containing 2)
- COA8 (cytochrome c oxidase assembly factor 8)
- COMMD3 (COMM domain containing 3)
- COPS5 (COP9 signalosome subunit 5)
- COQ10A (coenzyme Q10A)
- COQ4 (coenzyme Q4)
- COQ5 (coenzyme Q5, methyltransferase)
- COQ6 (coenzyme Q6, monooxygenase)
- COX14 (cytochrome c oxidase assembly factor COX14)
- DAP3 (death associated protein 3)
- DHODH (dihydroorotate dehydrogenase (quinone))
- DNAJC19 (DnaJ heat shock protein family (Hsp40) member C19)
- EIF2B2 (eukaryotic translation initiation factor 2B subunit beta)
- EIF2B4 (eukaryotic translation initiation factor 2B subunit delta)
- EMC4 (ER membrane protein complex subunit 4)
- EMC9 (ER membrane protein complex subunit 9)
- ETFB (electron transfer flavoprotein subunit beta)
- ETFDH (electron transfer flavoprotein dehydrogenase)
- FITM2 (fat storage inducing transmembrane protein 2)
- FMC1 (formation of mitochondrial complex V assembly factor 1)
- FSD2 (fibronectin type III and SPRY domain containing 2)
- GALT (galactose-1-phosphate uridylyltransferase)
- GSTZ1 (glutathione S-transferase zeta 1)
- HSCB (HscB mitochondrial iron-sulfur cluster cochaperone)
- IAH1 (isoamyl acetate hydrolyzing esterase 1 (putative))
- IDNK (IDNK gluconokinase)
- IMMP1L (inner mitochondrial membrane peptidase subunit 1)
- ISCA2 (iron-sulfur cluster assembly 2)
- KRTCAP2 (keratinocyte associated protein 2)
- LBHD1 (LBH domain containing 1)
- LIAS (lipoic acid synthetase)
- LRTOMT (leucine rich transmembrane and O-methyltransferase domain containing)
- MCEE (methylmalonyl-CoA epimerase)
- METTL17 (methyltransferase like 17)
- MMAB (metabolism of cobalamin associated B)
- MRPL46 (mitochondrial ribosomal protein L46)
- MRPL48 (mitochondrial ribosomal protein L48)
- MRPL57 (mitochondrial ribosomal protein L57)
- MRPS11 (mitochondrial ribosomal protein S11)
- MRPS16 (mitochondrial ribosomal protein S16)
- MRPS18B (mitochondrial ribosomal protein S18B)
- MRPS25 (mitochondrial ribosomal protein S25)
- MRPS33 (mitochondrial ribosomal protein S33)
- MRPS7 (mitochondrial ribosomal protein S7)
- MRRF (mitochondrial ribosome recycling factor)
- MTFMT (mitochondrial methionyl-tRNA formyltransferase)
- NDUFA10 (NADH:ubiquinone oxidoreductase subunit A10)
- NDUFA2 (NADH:ubiquinone oxidoreductase subunit A2)
- NDUFA9 (NADH:ubiquinone oxidoreductase subunit A9)
- NDUFAF5 (NADH:ubiquinone oxidoreductase complex assembly factor 5)
- NDUFAF6 (NADH:ubiquinone oxidoreductase complex assembly factor 6)
- NDUFB1 (NADH:ubiquinone oxidoreductase subunit B1)
- NDUFB2 (NADH:ubiquinone oxidoreductase subunit B2)
- NDUFS3 (NADH:ubiquinone oxidoreductase core subunit S3)
- NFS1 (NFS1 cysteine desulfurase)
- NIT2 (nitrilase family member 2)
- NUDT22 (nudix hydrolase 22)
- OSGEP (O-sialoglycoprotein endopeptidase)
- OXSM (3-oxoacyl-ACP synthase, mitochondrial)
- PCBD2 (pterin-4 alpha-carbinolamine dehydratase 2)
- PCGF1 (polycomb group ring finger 1)
- PIGH (phosphatidylinositol glycan anchor biosynthesis class H)
- PIGP (phosphatidylinositol glycan anchor biosynthesis class P)
- POP4 (POP4 ribonuclease P/MRP subunit)
- POP5 (POP5 ribonuclease P/MRP subunit)
- PPIE (peptidylprolyl isomerase E)
- PSMD9 (proteasome 26S subunit, non-ATPase 9)
- RWDD2B (RWD domain containing 2B)
- RXYLT1 (ribitol xylosyltransferase 1)
- SKIC8 (SKI8 subunit of superkiller complex)
- SLC25A26 (solute carrier family 25 member 26)
- SLC35B1 (solute carrier family 35 member B1)
- SNRNP35 (small nuclear ribonucleoprotein U11/U12 subunit 35)
- SPRYD4 (SPRY domain containing 4)
- SUCLG1 (succinate-CoA ligase GDP/ADP-forming subunit alpha)
- SWSAP1 (SWIM-type zinc finger 7 associated protein 1)
- TACO1 (translational activator of cytochrome c oxidase I)
- TMED4 (transmembrane p24 trafficking protein 4)
- TMEM134 (transmembrane protein 134)
- TMEM138 (transmembrane protein 138)
- TMEM14B (transmembrane protein 14B)
- TMEM186 (transmembrane protein 186)
- TMEM223 (transmembrane protein 223)
- TMEM50B (transmembrane protein 50B)
- TRAPPC4 (trafficking protein particle complex subunit 4)
- TRUB2 (TruB pseudouridine synthase family member 2)
- UQCC5 (ubiquinol-cytochrome c reductase complex assembly factor 5)
- UQCRQ (ubiquinol-cytochrome c reductase complex III subunit VII)
- USE1 (unconventional SNARE in the ER 1)

Set: Familial steroid-resistant nephrotic syndrome with sensorineural deafness ORPHA:280406
